congenital secretory chloride diarrhea 1
Caenorhabditis elegans, Alliance of Genome Resources disease annotations

A secretory diarrhea characterized by excretion of large amounts of watery stool containing high levels of chloride, resulting in dehydration, hypokalemia, and metabolic alkalosis that has material basis in homozygous mutation in the SLC26A3 gene on chromosome 7q22-q31.

Identifier: DOID:0060296
Synonyms: congenital chloride diarrhea; congenital chloride diarrhea, Finnish type; congenital chloride diarrhoea Finnish type; congenital chloridorrhea; congenital secretory chloride diarrhoea 1; congenital secretory diarrhoea, chloride type
Parent terms: is a secretory diarrhea; is a autosomal recessive disease; is a congenital diarrhea; is a inherited metabolic disorder
Evidence codes: IEA electronic annotation

Associated genes (2):
- sulp-7 (SLC26A/SulP transporter domain-containing protein;STAS domain-containing protein): implicated via orthology, IEA based on SLC26A3 (Hsa)
- sulp-8 (STAS domain-containing protein): implicated via orthology, IEA based on SLC26A3 (Hsa), Slc26a3 (Mmu)
